Sertoli-Leydig cell tumor
Homo sapiens, Rat Genome Database disease ontology annotations

A sex cord-gonadal stromal tumor characterized by variable proportions of Sertoli cells, Leydig cells, primitive gonadal stroma and/or heterologous elements located in the ovaries and testicles.

Identifier: DOID:2997
Synonyms: androblastoma; Androblastomas; Arrhenoblastoma; Sertoli-Leydig cell tumors
Parent terms: is a sex cord-gonadal stromal tumor
Evidence codes: IAGP association of genotype and phenotype; IEP expression pattern

Genes annotated directly (3):
- DICER1 (dicer 1, ribonuclease III): IAGP from ClinVar PMID:17920623; IAGP from ClinVar PMID:17923214; IAGP from ClinVar PMID:19061226; 3 more
- INHA (inhibin subunit alpha): IEP PMID:17414107
- TERT (telomerase reverse transcriptase): IAGP from ClinVar PMID:23348503
